Organism: Homo sapiens
Source: Harmonizome dataset DisGeNET Gene-Disease Associations
Set type: disease
Association: gene-disease associations curated from genetic association studies
Measurement: genetic association by data aggregation from genome-wide association and other genetic association studies

Genes (25):
- PDE6H (phosphodiesterase 6H)
- AIPL1 (AIP like 1 HSP90 co-chaperone)
- RPGR (retinitis pigmentosa GTPase regulator)
- PDE6C (phosphodiesterase 6C)
- OPN1MW (opsin 1, medium wave sensitive)
- RPGRIP1 (RPGR interacting protein 1)
- OPN1LW (opsin 1, long wave sensitive)
- CNGA3 (cyclic nucleotide gated channel subunit alpha 3)
- HMGB3 (high mobility group box 3)
- GNAT2 (G protein subunit alpha transducin 2)
- PLP1 (proteolipid protein 1)
- CRX (cone-rod homeobox)
- TBL1XR1 (TBL1X/Y related 1)
- SPG7 (SPG7 matrix AAA peptidase subunit, paraplegin)
- DNMBP (dynamin binding protein)
- ATOH7 (atonal bHLH transcription factor 7)
- CNGB3 (cyclic nucleotide gated channel subunit beta 3)
- NUP62 (nucleoporin 62)
- TENM3 (teneurin transmembrane protein 3)
- CRB1 (crumbs cell polarity complex component 1)
- NT5C2 (5'-nucleotidase, cytosolic II)
- ATF6 (activating transcription factor 6)
- FRMD7 (FERM domain containing 7)
- GJC2 (gap junction protein gamma 2)
- P4HTM (prolyl 4-hydroxylase, transmembrane)

Set: Pendular Nystagmus
Rhythmic, involuntary sinusoidal oscillations of one or both eyes. The waveform of pendular nystagmus may occur in any direction. (Human Phenotype Ontology, HP_0012043)
Link: https://www.disgenet.org/browser/0/1/0/C0271388
